SAT1
Homo sapiens, Harmonizome dataset Pathway Commons Protein-Protein Interactions

spermidine/spermine N1-acetyltransferase 1. The protein encoded by this gene belongs to the acetyltransferase family, and is a rate-limiting enzyme in the catabolic pathway of polyamine metabolism. It catalyzes the acetylation of spermidine and spermine, and is involved in the regulation of the intracellular concentration of polyamines and their transport out of cells. Defects in this gene are associated with keratosis follicularis spinulosa decalvans (KFSD). Alternatively spliced transcripts have been found for this gene.[provided by RefSeq, Sep 2009] (NCBI Entrez Gene Database, 6303)

Link: http://www.ncbi.nlm.nih.gov/gene/6303
Set type: interacting protein
Association: protein-protein associations from low-throughput or high-throughput protein-protein interaction data
Measurement: association by data aggregation

Genes (67):
CHD3 ITGA9 CCDC90B KCNA4 CSNK2A1 B4GALT3 KAT5 LNX1 RBM48 FUNDC2 FTSJ3 NMRK2 HSPE1 CSNK2A2 RELA SAT2 PTN KAT7 VKORC1 DNPEP EVA1A TCF25 ERG28 LUC7L2 TAF1
TACO1 GDF9 TP53 CCDC148 PRDX2 NIF3L1 SEPHS1 COPS6 SETDB1 MRPL9 ZHX1 KCNJ15 RACK1 MED31 CRMP1 INO80C FAM86C1P CEP126 LRIF1 UNC119 UTP14A GBP2 RBM17 TUBB2A EEF1G
DGKZ RIF1 RPLP1 TSC22D4 HIF1A ABCB8 TP53TG1 VASP TLE1 UBE2D3 PLGRKT HOXB9 APLP1 UBC EPHB6 JUNB HOXB6
